Disease: spermatogenic failure 95
Species: Mus musculus
Database: Alliance of Genome Resources disease annotations
Description: A spermatogenic failure characterized by multiple morphologic abnormalities of the sperm flagella and markedly reduced progressive sperm motility that has material basis in homozygous mutation in the CFAP57 gene on chromosome 1p34.2.
Identifier: DOID:0070594
Synonyms: CFAP57-RELATED DISORDER; SPGF95
Parent terms: is a autosomal recessive disease; is a spermatogenic failure
Evidence codes: IEA electronic annotation

Associated genes (1):
- Cfap57 (cilia and flagella associated protein 57): implicated via orthology, IEA based on CFAP57 (Hsa)
